DNA polymerase activity (GO:0034061)
Caenorhabditis elegans, WormEnrichr library GO Molecular Function 2018

Set type: genes annotated to a Gene Ontology molecular function

Genes (9):
pola-1, pold-1, pold-2, pole-1, pole-2, polg-1, polh-1, polk-1, polq-1
